# ZNF585B (zinc finger protein 585B)

Organism: Homo sapiens
Source: ChEA3, ARCHS4 co-expression library
Content: the 300 genes whose expression follows the factor's most closely across public RNA-seq samples

Co-expressed genes (300):
MROH7, HLA-V, BTBD19, POU2AF1, NUPR1, MYLK3, PPIAL4G, BORCS8, ADGRF2P, KCNJ6, SEPTIN7P2, TARM1, PIPSL, ATXN3, FAM9A, SCLY, RNFT2, MC2R, TTC7B, GOLGA6L22, NPIPB4, ARL10, GOLGA6L6, IGSF9, PDP2,
NDP, SHISA9, GOLGA6L7, PDE10A, WTIP, FAM169BP, RBM47, CCDC125, GOLGA6L2, ACKR2, ADAP1, FRK, GOLGA6L3P, HNRNPA1P54, REXO1L1P, CCDC122, CACNA1A, KIAA1328, KCNK6, TMEM191C, GOLGA6D, ZNF19, TMEM78, ADAMTSL3, FAM228B,
GOLGA2P9, RPAP2, GOLGA6L10, ASTN2, ADAM32, INTU, FSIP2, MIPOL1, WDR87, MCF2L2, ZNF670-ZNF695, GRM2, GTF2IP20, AGO2, GADL1, TMCO5B, ACOT11, AKR1B15, WDPCP, GOLGA6L5P, ALPK1, TBC1D3B, TMEM212, SPATA3, NEDD4,
RASEF, PEAK1, CLN5, NAV3, GOLGA6B, RBMS3, SMG1P7, PLCXD3, PCSK5, TXNDC2, PRR21, CFAP69, PGPEP1, SPATA31D5P, P4HA2, SRRM5, HOXB13, HLA-F, TBC1D28, ASB3, SULT1B1, PCDHA4, EFCAB12, RPS6KA5, PARP11,
GARIN3, MYH7B, CNKSR3, KCNB1, SPATA32, GOLGA2P6, FBXO15, BLOC1S6, DNAJB8, PRM3, GARIN1B, PRR30, FAM186A, KSR2, PCSK4, STK33, CFAP144P1, GARIN6, CCER1, HOMER2P2, SPATA31C1, FAM187B, GOLGA6L17P, HOOK3, CA5A,
SZT2, SFT2D2, CCDC196, KRT26, GARIN5B, ATP9B, SPATA31F1, GABRA2, ZNF445, TSSK2, IFT81, NEFHP1, UBQLN3, HMGB1P17, HTN1, RNF151, WFDC1, ZNF562, SPATA31A1, MAB21L3, SMCP, OR7E156P, FAM221A, CACNA1D, CAPS2,
BPIFA3, ODF2L, SRD5A1, SRRM4, SPPL2C, MROH5, SPATA31D1, CYSLTR1, TPPP2, GOLGA6C, SPZ1, KIR3DX1, ACTL7B, CYB5R5, TCAF2, H1-7, CATSPERG, NSUN4, SLC14A2, UNC80, CCDC169, MYORG, RPLP0P2, TTC34, GSTO2,
SPATA31D3, TPH2, SPATA31C2, GTF2IP12, C2CD3, TNP1, HLA-DQA1, SPATA31E1, OLA1P3, INO80C, ZNF793, LELP1, ZNF471, KCNJ5, PRR36, TBC1D3F, GARIN4, ZBTB8B, KCNMB1, KDELR1, ZSCAN30, TMEM182, DPY19L2P2, EPB41L4A, USP17L9P,
GPC2, PROSER3, METTL21A, ORC4, TBC1D3P2, TEX9, FGF13, TRIM42, LPIN1, MPV17L, ZNF66, GNRHR2, GOLGA6L4, ADAM6, STARD9, EVX2, CFAP54, ABCC9, TBC1D3G, TIGD1, SMKR1, SPATA31F2P, SPTLC3, POLR1HASP, SPATA31A3,
KYNU, ABCA9, SPDYE10, B4GALNT2, ZNF26, MECOM, SLC35E3, ARL17A, GARIN1A, GPR137C, PRM2, CFAP92, TEX101, KIAA2012, CBFA2T2, ZNF519, CCDC54, KPNA5, FLRT2, KIF2B, SPANXN5, PGM5P2, CSMD1, KCNV1, OR2H1,
DNM1P51, SPATA6L, GIGYF2, CMSS1, PPP1R2C, HELB, SLC44A3-AS1, CYB5R4, APOL4, ZNF774, CCDC30, SLC4A5, LRTM3, ZNF891, GOLGA8F, CARD10, ODF1, ZNF506, TSSK6, TBC1D3P1, ACSBG2, KIF6, PKD1L2, POLR2J3, TOGARAM2,
ZNF37BP, ACBD7, NEGR1, NPIPB6, TCP11, MEIOC, XKR4, MTRNR2L11, ZNF37A, PLEKHG4B, NBPF3, ACTRT2, CCDC144A, CYP46A1, TMEM45A, FAM238B, TEX35, TBC1D26, MGAT4C, KCNE4, CCDC13, KCNC4, FAM153CP, CCDC188, PFN3
